Sildenafil treatment
Homo sapiens, Harmonizome dataset WikiPathways Pathways 2024

Link: https://www.wikipathways.org/pathways/WP5294.html
Set type: pathway
Association: protein-pathway associations from curated pathways
Measurement: association by literature curation

Genes (22):
- AKT1 (AKT serine/threonine kinase 1)
- AKT2 (AKT serine/threonine kinase 2)
- AKT3 (AKT serine/threonine kinase 3)
- GAPDH (glyceraldehyde-3-phosphate dehydrogenase)
- GSK3B (glycogen synthase kinase 3 beta)
- GUCY1A1 (guanylate cyclase 1 soluble subunit alpha 1)
- GUCY1A2 (guanylate cyclase 1 soluble subunit alpha 2)
- GUCY1B1 (guanylate cyclase 1 soluble subunit beta 1)
- NOS1 (nitric oxide synthase 1)
- NOS2 (nitric oxide synthase 2)
- NOS3 (nitric oxide synthase 3)
- NRF1 (nuclear respiratory factor 1)
- PDE4A (phosphodiesterase 4A)
- PDE4B (phosphodiesterase 4B)
- PDE4C (phosphodiesterase 4C)
- PDE4D (phosphodiesterase 4D)
- PDE5A (phosphodiesterase 5A)
- PPARGC1A (PPARG coactivator 1 alpha)
- PRKG1 (protein kinase cGMP-dependent 1)
- PRKN (parkin RBR E3 ubiquitin protein ligase)
- TFAM (transcription factor A, mitochondrial)
- ZNF746 (zinc finger protein 746)
